Organism: Homo sapiens
Source: ChEA3 tissue library, ovary
Content: genes co-expressed with the factor in samples of this tissue

Co-expressed genes (300):
TFEB, CORO1A, HCK, CYTH4, PIK3AP1, VAV1, RP11-686G8.1, PIK3R5, ITGB2, SH2D3C, MYO1G, JAK3, PTK2B, ANKRD13D, ALOX5, WDFY4, MPEG1, PPP2R3B, TYMP, STAB1, NRROS, IL10RA, FIS1, FTH1P2, GMIP,
FGD2, RP1-102E24.6, DENND3, CSF2RB, CD52, TMC8, LRRC25, TLR6, RP1-37E16.12, PGS1, S1PR4, PTPN6, ADCY4, WIPF1, IL17REL, NCF1C, NLRC5, CLEC4GP1, ITGAL, DRC5, RNF123, TRPM2, CYBC1, PYCARD, MLYCD,
CYP21A2, FAM180B, CCDC88C, MAF, ARHGAP30, C16orf54, SAMD11P1, ARHGAP45, CD28, ATP2A3, HK3, HNRNPA1P76, ZNF75A, PRMT2IP, HLA-H, CD93, ITGAM, MOCS3, GRK2, AKNA, TBC1D22A, CD247, SYNE3, PTGDR, PDCD1,
SIGLEC10, NCF4, CDH23, PRAM1, SLC43A2, DLL1, NBEAL2, CAMTA2, FMNL1, RASGRP2, RP11-571F15.3, CD1D, GRAP, TNFRSF14, DAPK2, WAS, SH3BP2, CD4, TBC1D10C, ATG16L2, SPDYE6, ITGAX, DGKA, CTD-2583A14.10, ACP5,
SYTL1, NCKAP1L, AC010287.1, AC010886.2, TRANK1, ARHGAP4, NFAM1, SLC15A3, ADCY7, SASH3, ARHGEF10L, TMEM140, PLD4, PLA2G4C, CBFA2T3, SIPA1, LILRB4, DOCK8, NUGGC, SF1, ACAP1, RP11-234A1.1, PLCB2, DHFR2, CACNG8,
AKAP13, PRR29, DACT3, RASSF5, PTPN7, CD163, CHFR, TECPR1, CD27, RPS19P6, TMEM127, SIGLEC8, SLCO2B1, RBM14-RBM4, STK11, IGLV2-18, RAB24, RARA, FCGR2C, LAT2, CD300LF, CSF1R, CICP27, MKNK1, DOK3,
SPOPL, SEMA4A, IRF8, APLNR, TMEM273, RP11-357G3.1, FCGR2A, RCSD1, CFP, LPAR2, C6orf132, AC006466.5, LILRA2, ACKR1, RP11-874G11.1, C3orf86P, CD2, RP11-385M4.2, CYTH1, DYSF, EMILIN1, MICAL1, PREX1, PECAM1, JAML,
LL22NC03-22A12.12, NAA11, KDM2B, GPR132, SF3A1, DEF8, ANP32AP1, APOBR, SHANK3, NOTCH1, TRPV4, ZNF366, MRNIP, SDF2L1, ABC7-42404400C24.1, CR1, RAD9A, FAM185A, BRD1, IL21R, IGLV10-54, KB-1183D5.16, NAPSB, RNPEPL1, TRAF3IP3,
CD37, PLEKHO2, RASAL3, DEFA4, TOM1, CHRNE, LCP2, KDM2A, PGAP6, TMEM176B, ZNF710, USF1P1, AC129492.1, GABRE, CD79B, HSPA1B, ABTB1, HIC1, PIK3CD, RTEL1P1, GIMAP1, PSTPIP1, WNT2B, ARRB2, MYO7A,
SIGLEC1, CCDC88B, FCGR3A, RP11-443F16.1, CEBPB, IGHA1, SLC9A8, D2HGDH, YTHDF2P1, C1QC, PARP12, CADM3, KDM4B, UNC93B1, TRBC1, GAL3ST4, MPC1L, ZG16, IGLV2-33, MARCO, CETP, LAIR1, IGLV10-67, SMAP2, FLCN,
FTH1P22, EMILIN2, SH3GL1P3, HYAL1, ITGB7, KLF2, IGBP1P1, GTPBP1, CSPG4P3Y, CA15P2, MYO15B, CTSW, CCL21, NLRC3, KLF2P4, ADAM8, PTAFR, RP11-307N16.6, FGD5, LHPP, PKD1P5, RASL12, CDH8, MTHFR, DYNLT4,
STIMATE-MUSTN1, LLNLF-173C4.1, PTCHD1, SLC52A1, TRAPPC9, MGAT3, RP11-101O6.2, CSPG4P4Y, TLR9, RP11-428G5.7, AC006499.2, RAB33A, TLR1, RAC2, FGR, SLC35C1, CLEC7A, ADGRE5, ADCY9, CCDC62, RP11-540D14.8, RANBP3, MYO1F, GFOD2, RP1-203P18.1

Transcription factor: IRF5 (interferon regulatory factor 5)
